Relations of Homo sapiens C3orf62 in curated interaction databases, through Pathway Commons

C3orf62 interacts with ACTR1B (IntAct) [PMID 35016035]; ALDH1L1 (IntAct) [PMID 35016035]; APEH (IntAct) [PMID 35016035]; APP (BioGRID) [PMID 21832049]; ATP1A2 (BioGRID) [PMID 33961781]; ATP5F1B (IntAct) [PMID 35016035]; BFSP2 (IntAct/BioGRID) [PMID 32296183]; BLK (BioGRID) [PMID 33961781]; CLPX (IntAct) [PMID 35016035]; CREBBP (IntAct/BioGRID) [PMID 26186194, 28514442, 33961781, 35016035]; DGCR6 (IntAct/BioGRID) [PMID 24722188]; EP300 (IntAct/BioGRID) [PMID 26186194, 28514442, 33961781, 35016035]; HAUS1 (IntAct/BioGRID) [PMID 25416956, 31515488]; IDE (IntAct) [PMID 35016035]; ING5 (IntAct/BioGRID) [PMID 25416956]; KLRG2 (BioGRID) [PMID 33961781]; KRT3 (IntAct/BioGRID) [PMID 32296183]; LMNTD2 (IntAct/BioGRID) [PMID 32296183]; MGME1 (IntAct) [PMID 35016035]; MRFAP1 (IntAct/BioGRID) [PMID 25416956]; MRFAP1L1 (IntAct/BioGRID) [PMID 21516116, 25416956, 31515488]; NLRP1 (IntAct) [PMID 35016035]; NUDT5 (IntAct) [PMID 35016035]; PHB2 (IntAct) [PMID 35016035]; PRSS3 (IntAct) [PMID 35016035].
C3orf62 interacts with PSMD4 (IntAct) [PMID 35016035]; RB1 (IntAct/BioGRID) [PMID 26186194, 28514442]; RBL1 (IntAct/BioGRID) [PMID 26186194, 28514442]; RFPL3 (IntAct/BioGRID) [PMID 32296183]; SCO1 (IntAct) [PMID 35016035]; SEC23A (IntAct) [PMID 35016035]; SHMT2 (IntAct) [PMID 35016035]; SPRED1 (IntAct) [PMID 32814053]; TIMM44 (IntAct) [PMID 35016035]; TXNDC9 (IntAct/BioGRID) [PMID 25416956]; VIM (BioGRID) [PMID 33961781].